Organism: Homo sapiens
Source: miEAA, miRWalk GO mature

microRNAs (17):
hsa-let-7a-5p, hsa-let-7c-5p, hsa-miR-107, hsa-miR-124-3p, hsa-miR-15b-5p, hsa-miR-16-5p, hsa-miR-193b-3p, hsa-miR-200c-3p, hsa-miR-21-5p, hsa-miR-25-3p, hsa-miR-26b-5p, hsa-miR-27b-3p, hsa-miR-30b-5p, hsa-miR-335-5p, hsa-miR-378a-3p, hsa-miR-9-5p, hsa-miR-98-5p

microRNA set: GO0007274 neuromuscular synaptic transmission
